Organism: Mus musculus
Source: miEAA, miRTarBase mature

microRNAs (6):
- mmu-miR-3473d
- mmu-miR-466f-3p
- mmu-miR-467f
- mmu-miR-496a-3p
- mmu-miR-669f-3p
- mmu-miR-674-5p

microRNA set: Tspoap1
